GO term: eukaryotic translation initiation factor 4F complex
Species: Rattus norvegicus
Database: Gene Ontology annotations
Description: The eukaryotic translation initiation factor 4F complex is composed of eIF4E, eIF4A and eIF4G; it is involved in the recognition of the mRNA cap, ATP-dependent unwinding of the 5'-terminal secondary structure and recruitment of the mRNA to the ribosome.
Identifier: GO:0016281
Synonyms: cytoplasmic cap-binding complex; eIF-4F
Parent terms: is a RNA cap binding complex; part of cytoplasm
Aspect: cellular component
Evidence codes: IBA biological aspect of ancestor; IDA direct assay; IEA electronic annotation; ISO sequence orthology

Genes annotated directly (6):
- Eif4a2 (eukaryotic translation initiation factor 4A2): part of, IBA
- Eif4e (eukaryotic translation initiation factor 4E): part of, IDA PMID:18952566; IBA; ISO
- Eif4e1b (eukaryotic translation initiation factor 4E family member 1B): part of, IBA
- Eif4g1 (eukaryotic translation initiation factor 4 gamma 1): part of, IDA PMID:18952566; ISO
- Eif4g2 (eukaryotic translation initiation factor 4, gamma 2): part of, ISO
- Otud6b (OTU deubiquitinase 6B): colocalizes with, IEA | part of, ISO
